retina homeostasis
Rattus norvegicus, Gene Ontology annotations

A tissue homeostatic process involved in the maintenance of an internal equilibrium within the retina of the eye, including control of cellular proliferation and death and control of metabolic function.

Identifier: GO:0001895
Parent terms: is a tissue homeostasis
Child terms with annotated genes: photoreceptor cell maintenance (49); homeostasis of number of retina cells (4); retina blood vessel maintenance (2)
Aspect: biological process
Evidence codes: IBA biological aspect of ancestor; IDA direct assay; IEA electronic annotation; IGI genetic interaction; ISO sequence orthology; ISS sequence or structural similarity

Genes annotated directly (16):
- Aipl1 (AIP like 1 HSP90 co-chaperone): acts upstream of or within, ISO
- Atp1b2 (ATPase Na+/K+ transporting subunit beta 2): acts upstream of or within, ISO
- Bbs1 (Bardet-Biedl syndrome 1): acts upstream of or within, ISO | involved in, IEA
- Bbs4 (Bardet-Biedl syndrome 4): acts upstream of or within, ISO
- Cngb1 (cyclic nucleotide gated channel subunit beta 1): involved in, IBA; IEA; ISO
- Cntnap5b (contactin associated protein family member 5B): acts upstream of or within, IGI with ZFIN:ZDB-MRPHLNO-250415-1, ZFIN:ZDB-MRPHLNO-250415-2 PMID:39637236
- Cntnap5bl1 (contactin associated protein family member 5B like 1): acts upstream of or within, IGI with ZFIN:ZDB-MRPHLNO-250415-1, ZFIN:ZDB-MRPHLNO-250415-2 PMID:39637236
- Cntnap5c (contactin associated protein-like 5C): acts upstream of or within, IGI with ZFIN:ZDB-MRPHLNO-250415-1, ZFIN:ZDB-MRPHLNO-250415-2 PMID:39637236
- LOC120101643 (sodium/nucleoside cotransporter 2-like): involved in, IBA
- LOC120101644 (sodium/nucleoside cotransporter 2-like): involved in, IBA
- Rpe65 (retinoid isomerohydrolase RPE65): involved in, IEA; ISO
- Slc28a2 (solute carrier family 28 member 2): involved in, IDA PMID:16487924; IBA
- Slc28a3 (solute carrier family 28 member 3): involved in, IDA PMID:16487924
- Sod1 (superoxide dismutase 1): acts upstream of or within, ISO | involved in, ISS
- Tulp1 (TUB like protein 1): involved in, IEA; ISO
- Whrn (whirlin): involved in, ISS; ISO

Genes annotated directly: involved in, ISO (4):
- Ccdc66 (coiled-coil domain containing 66)
- Crb2 (crumbs cell polarity complex component 2)
- Cdh3 (cadherin 3)
- Poc1b (POC1 centriolar protein B)

Further genes annotated to more specific terms (49):
- Ush2a (usherin)
- Spata7 (spermatogenesis associated 7)
- Nphp4 (nephrocystin 4)
- Prom1 (prominin 1)
- Rp1 (RP1, axonemal microtubule associated)
- Ank3 (ankyrin 3)
- Lca5 (lebercilin LCA5)
- Gnat2 (G protein subunit alpha transducin 2)
- Mkks (MKKS centrosomal shuttling protein)
- Nphp3 (nephrocystin 3)
- Vstm4 (V-set and transmembrane domain containing 4)
- Tub (TUB bipartite transcription factor)
- Crb1 (crumbs cell polarity complex component 1)
- Usp45 (ubiquitin specific peptidase 45)
- Esrrb (estrogen-related receptor beta)
- Tmem216 (transmembrane protein 216)
- Ush1c (USH1 protein network component harmonin)
- Crocc (ciliary rootlet coiled-coil, rootletin)
- Cln8 (CLN8, transmembrane ER and ERGIC protein)
- Rp1l1 (RP1 like 1)
- Bbs2 (Bardet-Biedl syndrome 2)
- Iqcb1 (IQ motif containing B1)
- Ndp (norrin cystine knot growth factor NDP)
- Abca4 (ATP binding cassette subfamily A member 4)
- Map1a (microtubule-associated protein 1A)
- Cib2 (calcium and integrin binding family member 2)
- Nxnl1 (nucleoredoxin-like 1)
- Epg5 (ectopic P-granules 5 autophagy tethering factor)
- Mak (male germ cell-associated kinase)
- Bsg (basigin)
- Ush1g (USH1 protein network component sans)
- Cep290 (centrosomal protein 290)
- Clcn3 (Cl-/H+ antiporter 3)
- Nxnl2 (nucleoredoxin-like 2)
- Cdhr1 (cadherin-related family member 1)
- Adgrv1 (adhesion G protein-coupled receptor V1)
- Clrn1 (clarin 1)
- Vhl (von Hippel-Lindau tumor suppressor)
- Arap1 (ArfGAP with RhoGAP domain, ankyrin repeat and PH domain 1)
- Bbs10 (Bardet-Biedl syndrome 10)
- Dram2 (DNA damage regulated autophagy modulator 2)
- Elp6 (elongator acetyltransferase complex subunit 6)
- Pcdh15 (protocadherin related 15)
- Bbs12 (Bardet-Biedl syndrome 12)
- Ercc6 (ERCC excision repair 6, chromatin remodeling factor)
- Slc2a1 (solute carrier family 2 member 1)
- Rho (rhodopsin)
- Pde6a (phosphodiesterase 6A)
- Cdh23 (cadherin-related 23)
